# alizarin

Organism: Homo sapiens
Source: Harmonizome dataset CTD Gene-Chemical Interactions
Set type: chemical
Association: gene-chemical associations by manual literature curation
Measurement: association by literature curation

A dihydroxyanthraquinone in which the hydroxy groups are at C-1 and C-2 and whch has oxo groups at C-9 and C-10. (Chemical Entities of Biological Interest Ontology, CHEBI_16866)

Genes (12):
- CYP1B1 (cytochrome P450 family 1 subfamily B member 1)
- UGT1A7 (UDP glucuronosyltransferase family 1 member A7)
- UGT1A9 (UDP glucuronosyltransferase family 1 member A9)
- CYP1A1 (cytochrome P450 family 1 subfamily A member 1)
- CYP2A6 (cytochrome P450 family 2 subfamily A member 6)
- CYP1A2 (cytochrome P450 family 1 subfamily A member 2)
- UGT1A8 (UDP glucuronosyltransferase family 1 member A8)
- UGT1A10 (UDP glucuronosyltransferase family 1 member A10)
- UGT1A1 (UDP glucuronosyltransferase family 1 member A1)
- CYP2E1 (cytochrome P450 family 2 subfamily E member 1)
- ESR1 (estrogen receptor 1)
- UGT2B15 (UDP glucuronosyltransferase family 2 member B15)

Link: http://ctdbase.org/detail.go?type=chem&acc=C010078
